Organism: Arabidopsis thaliana
Source: Gene Ontology annotations
Aspect: cellular component
Evidence codes: IBA biological aspect of ancestor

Genes annotated directly (3):
- MTR4 (RNA helicase, ATP-dependent, SK12/DOB1 protein): part of, IBA
- HEN2 (RNA helicase, ATP-dependent, SK12/DOB1 protein): part of, IBA
- MEE44 (Nucleotidyltransferase family protein): part of, IBA

GO term: TRAMP complex
A multiprotein complex having distributive polyadenylation activity of a variety of RNA substrates including hypomodified and incorrectly folded tRNAs, pre-snRNAs, pre-snoRNAs, incorrectly spliced or processed pre-mRNAs, cryptic unstable transcripts (CUTs), pre-rRNAs and rRNA fragments released as part of rRNA processing. In S. cerevisiae, the complex consists of either Pap2 (also known as Trf4) or Trf5, Air1 or Air2, and Mtr4, and is involved in RNA 3'-end processing and in RNA surveillance and quality control.
Identifier: GO:0031499
Parent terms: is a nuclear protein-containing complex
